A3GALT2 (Homo sapiens): relations recorded in curated interaction databases

A3GALT2 interacts with CYLD (BioGRID) [PMID 31762063].